Organism: Homo sapiens
Source: Harmonizome dataset PFOCR Pathway Figure Associations 2024
Set type: pathway
Association: protein-pathway associations extracted from figures in published literature
Measurement: association by literature curation

Genes (10):
TLR3, IFNAR1, SOCS3, SOCS1, TYK2, IFNAR2, IRF7, JAK1, IRF3, TBK1

Gene list: PMC2701885__F2
Hepatitis C virus versus innate and adaptive immune responses: a tale of coevolution and coexistence (Pathway Figure Optical Character Recognition, )
Study: PMC2701885
Link: https://pfocr.wikipathways.org/figures/PMC2701885__F2.html
